# Diamond-Blackfan anemia 8

Organism: Xenopus laevis
Source: Alliance of Genome Resources disease annotations
Evidence codes: IEA electronic annotation

A Diamond-Blackfan anemia that has material basis in heterozygous mutation in the RPS7 gene on chromosome 2p25.3.

Associated genes (2):
- rps7.L (ribosomal protein S7 L homeolog): implicated via orthology, IEA based on RPS7 (Hsa)
- rps7.S (ribosomal protein S7 S homeolog): implicated via orthology, IEA based on RPS7 (Hsa)

Identifier: DOID:0111881
Synonyms: DBA8; RPS7-RELATED CONDITION; RPS7-related Diamond-Blackfan anemia
Parent terms: is a autosomal dominant disease; is a Diamond-Blackfan anemia
